Organism: Caenorhabditis elegans
Source: Alliance of Genome Resources disease annotations
Evidence codes: IEA electronic annotation

Associated genes (2):
- ocr-4 (Ion transport domain-containing protein): implicated via orthology, IEA based on TRPV4 (Hsa)
- osm-9 (Ion transport domain-containing protein): implicated via orthology, IEA based on TRPV4 (Hsa)

Disease: Charcot-Marie-Tooth disease axonal type 2C
A Charcot-Marie-Tooth disease type 2 that has material basis in heterozygous mutation in the TRPV4 gene on chromosome 12q24.
Identifier: DOID:0110182
Synonyms: autosomal cominant axonal Charcot-Marie-Tooth disease type 2C; autosomal dominant axonal Charcot-Marie-Tooth disease, type 2C; autosomal dominant Charcot-Marie-Tooth disease type 2C; Charcot-Marie-Tooth disease type 2C; Charcot-Marie-Tooth neuropathy, type 2C; CMT2C
Parent terms: is a Charcot-Marie-Tooth disease type 2; is a autosomal dominant disease
